# cell surface

Organism: Drosophila melanogaster
Source: FlyBase phenotype annotations (phenotypic class, or the anatomical structure affected)

Genes whose perturbation gives this phenotype (1):
- PIG-B (Phosphatidylinositol glycan anchor biosynthesis class B): PIG-B<13> (larval stage) PMID:38261271; PIG-B<CRP5> (larval stage) PMID:38261271
